Gene group: Cytosolic valine-cac transfer rnas (TRNA-C-VAL-CAC)
Species: Drosophila melanogaster
Database: FlyBase gene groups
Identifier: FBgg0000456
Parent terms: subgroup of Cytosolic valine transfer rnas (TRNA-C-VAL)

Members (7):
- tRNA:Val-CAC-1-1 (transfer RNA:Valine-CAC 1-1)
- tRNA:Val-CAC-2-1 (transfer RNA:Valine-CAC 2-1)
- tRNA:Val-CAC-2-2 (transfer RNA:Valine-CAC 2-2)
- tRNA:Val-CAC-2-3 (transfer RNA:Valine-CAC 2-3)
- tRNA:Val-CAC-2-4 (transfer RNA:Valine-CAC 2-4)
- tRNA:Val-CAC-2-5 (transfer RNA:Valine-CAC 2-5)
- tRNA:Val-CAC-2-6 (transfer RNA:Valine-CAC 2-6)
